Organism: Saccharomyces cerevisiae S288C
Source: Gene Ontology annotations
Aspect: biological process
Evidence codes: IMP mutant phenotype

Genes annotated directly (1):
- SOD1 (superoxide dismutase SOD1): involved in, IMP PMID:23332757

GO term: negative regulation of cellular respiration
Any process that stops, prevents or reduces the frequency, rate or extent of cellular respiration.
Identifier: GO:1901856
Synonyms: down regulation of cellular respiration; down regulation of oxidative metabolic process; down regulation of oxidative metabolism; down-regulation of cellular respiration; down-regulation of oxidative metabolic process; down-regulation of oxidative metabolism
Parent terms: is a negative regulation of metabolic process; is a regulation of cellular respiration
Regulates: negatively regulates cellular respiration
